# Pax5 (paired box 5) (part 1 of 6)

Organism: Mus musculus
Source: UniBind robust binding sites
Method: ChIP-seq peaks with a well-placed motif match, within 1000 bases of a transcription start site; from most of the collection's experiments

Genes with a site, most supported first (16111):
Nrp2, Ssh2, Ggnbp2, Dusp3, Cfap97d1, Grb2, Zfr, Ndufb8, Ndufb5, Mrpl47, Psph, Cct6a, Pde4c, Atp6v1h, Sgk3, Ncoa2, Rdh10, Rpl7, Stau2, Kcnq5, Imp4, Vma22, Ptpn18, ENSMUSG00000100280, Cox5b,
Actr1b, Tsga10, Gm26805, Mrpl30, Mitd1, Uxs1, Stat1, Gm28178, Wdr12, Bard1, Smarcal1, Arpc2, Aamp, Pnkd, Cnot9, Usp37, Zfp142, Bcs1l, Tuba4a, Dnpep, Hes6, Asb1, Hdlbp, Septin2, Sept2,
Gin1, Ppip5k2, Rnu4atac, ENSMUSG00000107722, Ptpn4, Dbi, 3110009E18Rik, Ubxn4, Rab29, Csrp1, Nek7, Swt1, Trmt1l, Tor1aip1, Tor1aip2, Klhl20, Sft2d2, Pou2f1, Nuf2, Ccdc190, Mpz, Sdhc, Ppox, Pigm, Dusp23,
Opn3, Chml, Cep170, Ahctf1, ENSMUSG00000073486, Mir6904, Sde2, Gm18036, Gm5533, Rrp15, ENSMUSG00000097784, Angel2, Ppp2r5a, Utp25, Mtrf1l, Lats1, Utrn, Adat2, Pex3, Gm24343, Gm48844, ENSMUSG00000019865, Vta1, Cited2, Bclaf1,
ENSMUSG00000069713, Ahi1, Calhm6, Mical1, Snx3, Ascc3, Septin10, Sowahc, Vps26a, Jmjd1c, Cdk1, Zwint, Chchd10, Col18a1, Pofut2, Gm10941, Adarb1, Sumo3, Gm49325, Agpat3, Gm47992, Hacl2, Ptbp1, E130317F20Rik, Arid3a,
Ndufs7, Mbd3, Uqcr11, Csnk1g2, Timm13, Matk, Uqcc6, Tcp11l2, Fbxo7, ENSMUSG00000097692, Arl1, Gm4925, Actr6, Bltp3b, Osbpl8, ENSMUSG00000112539, Pip4k2c, Gm26347, Esyt1, Gm29585, Suox, Dnajc14, Pes1, Mtmr3, Ewsr1,
Rhbdd3, Znrf3, Urgcp, Ube2d-ps, Ppia, Pno1, Dnaaf10, Actr2, Aftph, Ppp4r3b, ENSMUSG00000086725, Npm1, Pank3, Ublcp1, Ebf1, Gm37695, Thg1l, Mgat1, Tbc1d9b, Hnrnph1, Clk4, Msantd5l, Hnrnpab, Skp1, Mir7671,
4930412M03Rik, Top3a, Smcr8, Shmt1, Dhrs7b, Akap10, Cenpv, Zfp286, Trim16, Ctc1, Per1, Polr2a, Zbtb4, Cluh, Srr, Smg6, Vps53, Timm22, Gm10392, Cct6b, Zfp830, Ap2b1, Wfdc21, Dhrs11, 4930502E09Rik,
Scpep1, Utp18, Mbtd1, Nme2, Tob1, Luc7l3, Cdk5rap3, D030028A08Rik, Pip4k2b, Mir8102, Rpl19, Pgap3, Odad4, Dnajc7, Nkiras2, Stat3, Naglu, Rpl27, Hdac5, Mir8101, Hexim1, Map3k14, ENSMUSG00000078635, Taco1, ENSMUSG00000085255,
Limd2, ENSMUSG00000075480, Strada, Ddx42, Ccdc47, Amz2, Gpr142, Jpt1, Trim65, Srp68, Jmjd6, Mettl23, 6030468B19Rik, Birc5, ENSMUSG00000085636, Slc38a10, Cenpx, Lrrc45, Ogfod3, Hexd, Rab10os, Dtnb, Laptm4a, Ttc32, Slc66a3,
Cpsf3, ENSMUSG00000062352, Sh3yl1, Acp1, Nampt, Atxn7l1, Polr1f, ENSMUSG00000096349, Ppp2r3c, Prorp, Pnn, Fbxo33, Mgat2, Rpl36al, Cdkl1, Arid4a, 3110056K07Rik, Timm9, 2700049A03Rik, Wdr89, Syne2, Mthfd1, Gm47525, Atp6v1d, Eif2s1,
Rad51b, Cox16, Med6, Zfyve1, Rbm25, Acot2, ENSMUSG00000113776, Fam161b, Coq6, Fcf1, Arel1, Sel1l, Ddx24, Syne3, ENSMUSG00000093765, Tasor2, Klf6, Gm47405, B3galnt2, AW209491, Zscan26, Zfp322a, H4c6, H4c4, H4c3,
H1f2, Ripor2, E2f3, Prpf4b, ENSMUSG00000113170, Tmem14c, Gm48570, Mylip, Bicd2, Spin1, Gm16578, Lman2, Ddx41, ENSMUSG00000114633, Ddx46, Naa35, Isca1, ENSMUSG00000089875, Platr25, ENSMUSG00000096098, Fancc, Zfp367, Pdcd6, Rfesd, Arrdc3,
ENSMUSG00000089827, Cox7c, Gfm2, Nsa2, Hexb, Gtf2h2, Smim15, Mocs2, Rpp14, Pdhb, Cep15, Il3ra, Gng2, Ppp3cb, 1810062O18Rik, Usp54, Sec24c, Zswim8, Rps24, Arf4, ENSMUSG00000090861, Tasor, Selenok, Ankrd28, Ncoa4,
Ghitm, Supt16, ENSMUSG00000097533, Lrp10, ENSMUSG00000115767, ENSMUSG00000040840, Pabpn1, Gmpr2, Nedd8, Cpap, Parp4, Rcbtb1, Spata13, Kctd9, Cdca2, Slc39a14, Polr3d, Mir320, Htr2a, Lrrc63, Lcp1, Kbtbd7, Commd6, Drosha, 6030458C11Rik,
Zfp622, Pabpc1, Zfp706, Gm26766, Azin1, Gm49077, Emc2, Gm10373, Derl1, Atad2, Fbxo32, Peg13, Dennd3, Scrib, Gpaa1, Sharpin, Maf1, Dgat1, Kifc2, Zftraf1, Zfp7, Gm49527, 1110038F14Rik, Eif3d, Ift27,
Gm49694, Cby1, Fam227a, Atf4, Xrcc6, Desi1, Ccdc134, Tnfrsf13c, Mcat, Samm50, Siral2, Tbc1d22a, Zbed4, Gxylt1, Senp1, ENSMUSG00000097150, Ccnt1, ENSMUSG00000091050, Cox14, Tfcp2, Eif4b, ENSMUSG00000052414, Atf7, Calcoco1, Cbx5,
Hnrnpa1, Zfp385a, Zfp263, Coro7, Prm1, Thap7, Gm49785, Eif2b5, Tra2b, Senp5, Dynlt2b, Lrch3, Iqcg, Rpl35a, Parp9, Dtx3l, Ccdc191, Qtrt2, Naa50, Atp6v1a, Cd47, Senp7, Nsun3, Hemk2, Atp5po,
ENSMUSG00000087190, Smim11, B230307C23Rik, ENSMUSG00000097874, ENSMUSG00000023795, Mrpl18, Tcp1, Dll1, Psmb1, Prdm9, Lnpep, Zfp160, Zfp40, Zfp13, 9530082P21Rik, Srrm2, Elob, Ccnf, E4f1, Rps2, Snora64, Snora78, ENSMUSG00000090101, Mrps34, Eme2,
Atp6v0e, Itpr3, BC004004, Akap8l, Cd2ap, Cdc5l, B230354K17Rik, Gtpbp2, Mrpl2, Klc4, Cnpy3, Ccnd3, Nfya, Oard1, Satb1, Sgo1, Fem1a, Lonp1, Ndufa11, Vmac, Slc25a23, Ralbp1, Tgif1, Myl12b, Birc6,
Rasgrp3, Fam98a, Srsf7, Ttc39d, Gm30794, Crem, Rab18, Rock1, Trappc8, Klhl14, Zfp397, Ino80c, Pik3c3, Ercc3, Stard4, Etf1, Hspa9, Mzb1, Pfdn1, Ankhd1, Wdr55, Hars1, Hars2, Tmed7, Eif1a,
Tnfaip8, Phax, Aldh7a1, Rps14, Fech, Nars1, Rnmt, Mims1, Tcf4, Poli, Rpl17, Gm23301, Snord58b, Epg5, ENSMUSG00000024869, Nudt8, 4833408A19Rik, Pcx, Ovol1, ENSMUSG00000117861, Ap5b1, Syvn1, Znhit2, Cdca5, Zfpl1,
Gm50198, Map4k2, Ccdc88b, Fkbp2, Macrod1, Mark2, Atl3, Slc3a2, Gm25855, Gm25894, ENSMUSG00000108414, Hnrnpul2, Ttc9c, Snora57, 1810009A15Rik, Mir5136, Gm49416, B3gat3, Ahnak, Asrgl1, ENSMUSG00000024658, Fth1, A430093F15Rik, Slc15a3, 1110059E24Rik,
Abhd17b, Zng1, Rcl1, Cd274, Kif11, Ccnj, Btrc, ENSMUSG00000114673, Oga, Sufu, Gm6967, Pcgf6, Sh3pxd2a, Add3, Ablim1, Csf2ra, Dclre1c, Atp5f1c, Kin, Ankrd16, Trdmt1, St8sia6, Arl5b, Nsun6, Mllt10,
Arhgap21, Gm13375, Apbb1ip, Yme1l1, Mastl, Ehmt1, Dph7, Tubb4b, C8g, Fbxw5, Tmem250, Rexo4, Gm25541, Gm13421, Urm1, Zdhhc12, Miga2, Crat, Ptpa, Nup214, St6galnac4, St6galnac6, Tor2a, Slc2a8, Garnl3,
Zbtb43, Phf19, Stom, Golga1, Ppp6c, Qtman, ENSMUSG00000098367, Rbm43, Cacnb4, Prpf40a, Atp5mc3, Itga4, Fnbp4, Harbi1, Atg13, Hsd17b12, Commd9, Nat10, Mettl15, Gpr176, Mapkbp1, Frmd5, B2m, Galk2, Ncaph,
Dusp2, Ap5s1, Kat14, Pet117, Crnkl1, Cfap61, Pxmp4, Spag4, Rbm39, Cnbd2, Scand1, Samhd1, Src, Ppp1r16b, Sys1, Gm14302, Gm20458, Pcif1, Trp53rka, Gm14268, Trp53rkb, ENSMUSG00000087442, Dido1, Prpf6, ENSMUSG00000048106,
Ect2, 1700125G22Rik, Rpl22l1, ENSMUSG00000103827, Skil, Ttc14, Cog6, Rnf13, Ssr3, 4930589L23Rik, Etfdh, 4930579G24Rik, ENSMUSG00000074513, Gatb, ENSMUSG00000085527, Glt28d2, Gm37240, ENSMUSG00000106508, Mettl25b, Isg20l2, Ube2q1, 4632404H12Rik, Them4, Ensa, Mrps21,
C920021L13Rik, Ciart, Aph1a, H4c14, Gm38227, Acp6, Prkab2, Lrig2, ENSMUSG00000105659, Ddx20, Lrif1, Psma5, ENSMUSG00000085102, Prpf38b, Rnpc3, Sass6, Trmt13, Pde5a, Gar1, Slc39a8, Trmt10a, Mttp, Selenof, Hs2st1, Mcoln2,
Cryz, Tyw3, Tmem68, Tgs1, Ubxn2b, Asph, ENSMUSG00000092724, Plekhf2, Rad54b, Rmdn1, Coq3, Mms22l, Map3k7, Casp8ap2, Mdn1, Pnrc1, C9orf72, ENSMUSG00000084828, Aco1, Tzmp1, Topors, Aptx, Bag1, Chmp5, Ubap2,
Tesk1, ENSMUSG00000086211, Tomm5, Slc25a51, Ccdc180, Erp44, Invs, Smc2, Smc2os, Elp1, Abitram, Snx30, Prpf4, Cdc26, Haus6, Gm12607, Bsnd, Mknk1, Nsun4, Prdx1, Plk3, Med8, Szt2, Ppih, Nfyc,
Cap1, Stk40, Thrap3, Psmb2, Snora73a, Snhg3, Slc9a1, Mir5122, Gpn2, Srrm1, Eloa, ENSMUSG00000101493, Eif4g3, Capzb, Klhl21, A430005L14Rik, Dffb, Cep104, Mib2, Dmtf1, Rsbn1l, ENSMUSG00000105987, Tomm7, Abcf2, Rheb,
Nom1, Khk, ENSMUSG00000101678, Gtf3c2, Zfp513, Ift172, Gm43852, Nelfa, Rnf4, Slc2a9, Qdpr, Smim14, Gm43552, ENSMUSG00000107195, Tmem33, Gm40314, Usp46, Ppat, Paics, Uba6, Ythdc1, Cox18, Nup54, Mrps18c, Helq,
Gm43511, Hsd17b11, ENSMUSG00000105826, Cdc7, Gm43592, Idua, Chek2, Hscb, Prkab1, Ddx54, Rita1, Rasal1, Gm15749, Fam216a, Gpn3, Arpc3, P2rx4, Gm15747, Ogfod2, ENSMUSG00000085433, Ddx55, Vkorc1l1, Sbds, Tyw1, Limk1,
Abhd11, Bcl7b, Hip1, Polr2j, Mblac1, Gpc2, Stag3, Gm43720, Cox19, Snx8, Lfng, Gm43703, Wipi2, Zfp12, Katnal1, Uspl1, Mm2pr, ENSMUSG00000097321, C1galt1, Copg2, ENSMUSG00000085321, Akr1b1, Bpgm, Mtpn, Ubn2,
Luc7l2, Braf, Trbv2, Trbv3, Pdia4, Zfp775, Nod1, Lsm5, Ppm1k, Smarcad1, Rmnd5a, Mrpl35, 0610030E20Rik, Paip2b, Sfxn5, Cnbp, ENSMUSG00000107798, Ruvbl1, Abtb1, Gm15612, Tpra1, Xpc, Lsm3, Tmf1, Brk1,
Washc2, 9530062K07Rik, Hnrnpf, Gm43863, Kdm5a, M6pr, Grcc10, Rnu7, Mrpl51, Ncapd2, Rad51ap1, Ferry3, Parp11, Atf7ip, Gm44140, H4c16, Gm43969, Etnk1, Sinhcaf, Tsen34, Mboat7, Rps9, Leng8, D030047H15Rik, Hspbp1,
Epn1, Zbtb45, Ube2m, Dact3, 9330104G04Rik, Calm3, Opa3, Ercc2, Relb, Clptm1, Pinlyp, Xrcc1, Phldb3, Rps19, Gsk3a, ENSMUSG00000108579, Rab4b, Paf1, Med29, Gm26920, Zfp566, Capns1, Tyrobp, Nfkbid, Arhgap33,
Gm29439, Siglecg, Josd2, Emc10, Garin5a, Akt1s1, Tbc1d17, Mir707, Nosip, Prrg2, Cd37, Snrnp70, Plekha4, Ppp1r15a, Dbp, Cyth2, Gm45444, Zdhhc13, Mphosph10, Mcee, Aen, Polg, ENSMUSG00000108599, 3110040N11Rik, Gm45016,
Tm6sf1, Mesd, Gm49493, Ankrd42, Gm37008, Ndufc2, Thap12, ENSMUSG00000086477, Dgat2, Pgm2l1, Gm34821, Mrpl48, Rab6a, Fam168a, Arhgef17, Fchsd2, Anapc15, Lamtor1, Tomt, Pgap2, Nup98, Rhog, Taf10, Psma1, Nucb2,
Rps15a, Smg1, 4930583K01Rik, Coq7, Slc68a2, Cdr2, Plk1, ENSMUSG00000086942, Il21r, Bola2, Slx1b, Ypel3, ENSMUSG00000055323, Ino80e, Hirip3, Zfp688, Zfp668, Zfp696, Tial1, Gm32816, Plekha1, ENSMUSG00000086108, Fam53b, Eef1akmt2, Edrf1,
Hras, Lrrc56, Irf7, Taldo1, Tssc4, Fadd, Pnpla6, Gm7461, Gm6410, Cars2, Ing1, Ankrd10, Mir7238, Atp7b, Alg11, Vps36, Ash2l, Tti2, Snord13, Sorbs2, Cdkn2aip, Clcn3, ENSMUSG00000045746, Ndufa13, Tssk6,
Ell, Mast3, Arrdc2, Use1, Pgls, Colgalt1, Rab8a, Gm16091, Ap1m1, Cherp, Smim7, Noazfp, Asf1b, Gm10644, Mir8111, Rfx1, C330011M18Rik, Dcaf15, Brme1, Cc2d1a, Trir, Adcy7, Cyld, Cfap20, Cnot1,
Got2, Fhod1, Atp6v0d1, ENSMUSG00000104168, Nutf2, ENSMUSG00000110586, Smpd3, Txnl4b, Dhx38, Dhodh, Rfwd3, Hsbp1, Mbtps1, Taf1c, Mir7687, Slc7a5, ENSMUSG00000074052, Piezo1, Spg7, Rpl13, Fsaf1, Gnpat, Coa6, ENSMUSG00000110498, Rbm34,
Itgb1, Kbtbd3, Aasdhppt, Dync2h1, Tmem123, Birc3, Cep57, Panx1, Smco4, Zfp558, Zfp26, Fbxl12, Ubl5, Icam1, Ilf3, Carm1, Rgl3, Gm27240, Hyls1, Pate2, H2ax, ENSMUSG00000105072, Gm48853, Hyou1, ENSMUSG00000111088,
Rps25, Trappc4, Scn4b, Sdhd, Timm8b, Ddx10, Ireb2, Fbxo22, Hmg20a, Imp3, Stoml1, Arih1, Fem1b, Map2k1, Tipin, Spg21, Snx1, Lactb, Bnip2, Gm28731, Sltm, Zfp280d, Gm27253, Atosa, Cox7a2,
Lca5, Rasa2, Slc25a36, Topbp1, Dnajc13, Nudt16, Pik3r4, Nprl2, Cyb561d2, Rassf1, Ifrd2, Gm16343, Rbm6, Rhoa, Tcta, Slc25a20, Shisa5, Kif9, Klhl18, Ubp1, Cmtm6, Gpd1l, Gm31410, Oxsr1, Gask1a,
Ano10, Slc35a2, Ftsj1, Mtmr1, Vma21, Bcap31, Abcd1, Srpk3, Emd, Gk, Taf1, Tcea1, Slco5a1, Gm5523, Lmbrd1, Ptp4a1, Dst, Bend6, Neurl3, Kansl3, Gm18828, Tmem131, Unc50, Coa5, Mgat4a,
Eif5b, Txndc9, Cnot11, Mrps9, Ercc5, Nabp1, Ormdl1, Pms1, Gm28778, Asnsd1, Gm28551, Asdurf, Gm37863, Mars2, Sgo2a, Stradb, Trak2, Tmem237, ENSMUSG00000097573, Fastkd2, Mdh1b, Ccnyl1, 2810408I11Rik, ENSMUSG00000102140, Plekhm3,
ENSMUSG00000093956, ENSMUSG00000093843, Mrpl44, Cops7b, Cops8, Ube2f, Scly, Per2, Capn10, Pask, Ppp1r7, Dtymk, Zcchc2, Gm7160, Phlpp1, Gm20753, Clasp1, Steap3, Dars1, Slc41a1, Nucks1, Cyb5r1, Rabif, Ube2t, Arl8a,
Rnpep, Camsap2, Rgs2, Rgl1, Gm46246, Rgs8, Cep350, ENSMUSG00000102833, Cacybp, 4933417C20Rik, Mettl13, Slc19a2, Gm26665, ENSMUSG00000102909, Aldh9a1, Hsd17b7, 3110045C21Rik, Usf1, Igsf8, 4933439K11Rik, Sdccag8, Adss2, Tfb2m, Cnst, Coq8a,
Psen2, Gm31728, Srp9, Degs1, Aida, Brox, Hlx, Eprs1, ENSMUSG00000097261, Vash2, Flvcr1, ENSMUSG00000097845, Tatdn3, Nsl1, Pacc1, Ints7, Dtl, ENSMUSG00000097416, A330023F24Rik, Mthfd1l, Rmnd1, Dcph1, Fbxo5, Cnksr3, Katna1,
Stx11, Nhsl1, Tnfaip3, Ifngr1, Map3k5, Raet1e, H60b, Rps12, Gm23130, Stx7, Med23, Arhgap18, Cenpw, Hddc2, Zup1, Rwdd1, Tspyl4, Nt5dc1, ENSMUSG00000065870, Snord3a, Cdk19, Zbtb24, Cd164, ENSMUSG00000090708, Afg1l,
Cd24a, Qrsl1, Rtn4ip1, Mcm9, Tbc1d32, Pkib, Lims1, Mcu, ENSMUSG00000071280, Pald1, Lrrc20, Supv3l1, 4930507D05Rik, ENSMUSG00000045391, Rhobtb1, A930033H14Rik, Ccdc6, Lss, Icosl, Rrp1, Mir6908, Pdxk, Gm47015, Rnf126, Med16,
ENSMUSG00000095023, Polr2e, Stk11, Cirbp, Rps15, 2310011J03Rik, Tcf3, Mob3a, Izumo4, Oaz1, Thop1, Map2k2, Zbtb7a, Apba3, Mrpl54, Hmg20b, Fzr1, Dohh, Gna11, Tle6, Chst11, Slc41a2, Nopchap1, Mterf2, Gas2l3,
Ndufa12, Ube2n, Btg1, Poc1b, ENSMUSG00000055108, Krr1, Tbc1d15, Cnot2, Gm32235, ENSMUSG00000112535, Helb, Rxylt1, Mirlet7i, ENSMUSG00000112237, Ctdsp2, Tsfm, Cdk4, B4galnt1, Baz2a, Stat2, Smarcc2, Mir8105, Myl6b, Pa2g4, Rps26,
Zmat5, Uqcr10, Mrps24, Polm, Pold2, Tmed4, Ogdh, Snora9, Snhg15, Fignl1, Fbxo48, Eldr, Cct4, Usp34, Pus10, Pex13, Rel, Papolg, ENSMUSG00000084769, Bod1, Mpg, Stk10, Mat2b, Lsm11, Med7,
Irgm1, Zfp62, Maml1, Trappc2b, Ppp2ca, ENSMUSG00000093006, Vdac1, Hspa4, Uqcrq, Irf1, Fnip1, Rapgef6, Cdc42se2, Lyrm7, Ccdc69, Gm2a, Zfp672, Sh3bp5l, H2bc27, Mrpl55, 2610507I01Rik, Snap47, Jmjd4, Flcn, ENSMUSG00000087249,
Rai1, Gid4, Atpaf2, Drg2, Alkbh5, Mief2, Mir5100, B9d1, ENSMUSG00000060808, Prpsap2, Gm12273, Ubb, ENSMUSG00000087120, Tvp23b, Map2k4, Rangrf, Aloxe3, Cntrob, Trappc1, Kcnab3, Rnf227, Nlgn2, Tmem256, Ankfy1, Mettl16,
Mnt, Tsr1, Sgsm2, Ovca2, Wdr81, Nufip2, Eral1, Spag5, Pigs, Wsb1, ENSMUSG00000055072, ENSMUSG00000070354, Evi2a, Suz12, Pex12, Taf15, Heatr6, Ddx52, Chct1, Appbp2, Appbp2os, Tubd1, Rps6kb1, Trim25, Mmd,
Ankrd40, Rsad1, Zfp652, Snx11, Sp2, Kpnb1, Cisd3, Psmb3, Plxdc1, Stac2, Med1, Mien1, Gm12352, Cdc6, Rara, Smarce1, Kcnh4, Atp6v0a1, Hsd17b1, Mlx, Retreg3, Tubg1, Ezh1, Psme3, Nbr1,
Brca1, Rdm1, ENSMUSG00000065767, Dhx8, Tmub2, Arhgap27, Plekhm1, Kansl1, Cdc27, Myl4, Tex2, Polg2, Kpna2, Prkca, Gna13, Gm11696, Wipi1, Map2k6, Mtnap1, Vcf1, Cd300a, Nherf1, Armc7, Mif4gd, Tsen54,
Caskin2, Unk, Wbp2, Ubald2, Prpsap1, Sphk1, Sphkos, Mfsd11, Srsf2, Snhg20, ENSMUSG00000088529, Mir6516, Septin9, Cyth1, C1qtnf1, Mir1932, Baiap2, Gm11767, Tepsin, Ndufaf8, Faap100, Mrpl12, Slc25a10, ENSMUSG00000086929, P4hb,
Fasn, Narf, Wdr45b, Metrnl, Asxl2, 1110002L01Rik, Dnmt3aos, Sf3b6, Odc1, Gm22748, Hpcal1, Klf11, Adi1, Trappc12, Cbll1, Gm29541, Hbp1, Sypl1, 4933406C10Rik, Hdac9, Arl4a, Arl4aos, Ifrd1, Gm7008, Mir1938,
Dnajb9, Mir5627, Pnpla8, Gm47096, ENSMUSG00000064663, ENSMUSG00000064489, Eapp, Mipol1, Prps1l3, Gm2649, Sec23a, Fkbp3, Gm47870, Mis18bp1, 9330151L19Rik, Gm49383, ENSMUSG00000099250, ENSMUSG00000105145, ENSMUSG00000105398, L2hgdh, Dmac2l, AI463170, Gphn, Gm48226, Zfyve26,
Exd2, Erh, Slc39a9, Susd6, Gm47941, Gm49654, Map3k9, ENSMUSG00000113303, Sipa1l1, Dcaf4, Numb, Entpd5, Bbof1, Aldh6a1, Lin52, Isca2, Npc2, Ltbp2, Dlst, Pgf, Ttll5, Erg28, Kcnk10, Foxn3, Gm26839,
1700064M15Rik, Gm10433, Gm10432, Rps6ka5, Ccdc88c, Trip11, ENSMUSG00000093579, Lgmn, Serpina3f, Glrx5, ENSMUSG00000113722, Papola, Ccnk, Setd3, Evl, Slc25a29, Ppp2r5c, Gm19605, Mok, 4921507G05Rik, Zfp839, Eif5, Mark3, 2810029C07Rik, Gm15996,
Siva1, Zbtb42, Tedc1, Ncapg2, D430020J02Rik, Sp4, Asb13, Wdr37, Gm48374, Gtpbp4, Heatr1, Ero1b, Ggps1, Mplkip, Sugct, H4c11, H4c12, H1f4, Dusp22, Serpinb6a, Ripk1, Psmg4, Fars2, Lyrm4, ENSMUSG00000100022,
Phactr1, Gfod1, Jarid2, Dek, ENSMUSG00000114681, ENSMUSG00000097375, Ninj1, Cenpp, Nol8, Nxnl2, Sema4d, Syk, ENSMUSG00000080454, Cltb, Rnf44, Caml, Tifab, Smad5, ENSMUSG00000098328, ENSMUSG00000098614, ENSMUSG00000098732, Hnrnpa0, Ubqln1, Habp4, Cdc14b,
1810034E14Rik, Slc71a2, ENSMUSG00000110393, Ptdss1, Mterf3, Zfp87, Gm26965, Cep72, Cast, Rasa1, Fam151b, Zfyve16, F2r, Mccc2, Zswim6, Depdc1b, ENSMUSG00000090358, Gm15287, Nnt, ENSMUSG00000116207, Hmgcs1, Gm49355, Atxn7, Oxsm, Top2b,
Thrb, Saysd1, Ecd, Fam149b, ENSMUSG00000099966, Pofut4, Chchd1, ENSMUSG00000097577, Vcl, Adk, ENSMUSG00000114875, Ppif, Anxa11, Pde12, ENSMUSG00000096052, Mir7672, Prkcd, Glt8d1, Spcs1, Pbrm1, Gnl3, Uqcc5, Capn7, Sh3bp5, Eaf1,
Mettl6, Hacl1, Btd, Gm49387, Wdfy4, Glud1, Shld2, Tspan14, Txndc16, Gpr137c, Psmc6, Ddhd1, Mir5131, Ktn1, Pip4p1, Gm49342, Pnp, Chd8, Oxa1l, Dcaf11, ENSMUSG00000053588, Rnf31, Psme2, Tm9sf1, Mphosph8,
Btf3-ps18, Eef1akmt1, 1700039M10Rik, Lats2, Gm49361, Ska3, Mrpl57, Micu2, ENSMUSG00000097303, Nup58, Tnfrsf19, Kpna3, Dleu2, Gm37820, Nuggc, Ccdc25, Dpysl2, Gm5464, Bnip3l, Ccar2, Nudt18, Cog3, Tpt1, Gm4285, Dnajc15,
Sugt1, Tdrd3, Bora, Mzt1, Mir5130, Kctd12, Cln5, Fbxl3, Spry2, Cldn10, Stk24, Dock9, Ubac2, ENSMUSG00000102112, Tm9sf2, ENSMUSG00000085615, Wdr70, Lmbrd2, Skp2, Tars1, Myo10, Retreg1, Otulin, Ywhaz, Rrm2b,
Klf10, Deptor, Mtbp, Mrpl13, Zhx2, Zhx1, Gm29394, ENSMUSG00000097493, Asap1, ENSMUSG00000091412, Zfat, Trappc9, Them6, Zfp41, Gfus, Ccdc166, Puf60, Plec, Zfp251, Commd5, Pdxp, Nol12, Ddx17, Gtpbp1, Sun2,
Gm16576, Rpl3, ENSMUSG00000105167, Rps19bp1, Tnrc6b, Adsl, Mrtfa, 4930483J18Rik, Xpnpep3, St13, Rbx1, Chadl, Tef, Pmm1, Ttll1, 5031439G07Rik, Cdpf1, Gtse1, Creld2, Alg12, Tubgcp6, Hdac10, Ppp6r2, Chkb, ENSMUSG00000079242,
Gm44502, Pus7l, Irak4, Ano6, ENSMUSG00000097643, Scaf11, Slc38a1, Rpap3, Endou, Pfkm, Lmbr1l, Tuba1b, ENSMUSG00000116223, Tuba1a, Gm49450, 4930578M01Rik, Asic1, Cers5, Smagp, Slc4a8, Zfp740, Aaas, Gm36246, Atp5mc2, Mir688,
Copz1, ENSMUSG00000005983, Ift38, ENSMUSG00000103481, Trap1, Pam16, Nmral1, Hmox2, Ubald1, Nudt16l1, Gm16861, Carhsp1, Hapstr1, Nubp1, Litaf, Txndc11, Rsl1d1, 2610020C07Rik, Gspt1, Mir1945, Cpped1, Ercc4, Mrtfb, Gm33155, Bfar,
Pphln1-ps1, Ntan1, ENSMUSG00000099314, Mpv17l, Pdxdc1, Marf1, Tmem191, Smpd4, Klhl6, Klhl24, Abcc5, Abcf3, Gm15760, Camk2n2, Dgkg, Dnajb11, Tbccd1, Lpp, Il1rap, Opa1, Atp13a3, Fam43a, Ncbp2, Ncbp2as2, Pcyt1a,
Tnk2, Gm17106, Zfp148, 1700007L15Rik, Slc49a4, Hspbap1, Parp14, Fam162a, Mix23, Rabl3, Gtf2e1, Lrrc58, Usf3, Bbx, ENSMUSG00000022639, Alcam, Pcnp, Trmt10c, Tfg, Tomm70a, Mrpl39, Gabpa, Atp5pf, ENSMUSG00000065811, Ifnar1,
Tmem50b, Itsn1, Cryzl1, Runx1, Dop1b, Chaf1b, Erg, Zbtb21, Scaf8, Gm21926, Arid1b, Synj2, Dynlt1a, Dynlt1b, Ezr, Rsph3b, Gm49719, ENSMUSG00000023809, Rsph3a, Gm1604a, Qki, Wdr27, 1600012H06Rik, Tbp, Ppp2r1a,
Gm49761, Zfp229, Zfp995, Hcfc1r1, Thoc6, Amdhd2, Pgp, Traf7, Snord60, Rab26os, Pkd1, Meiob, Hagh, Fahd1, Cramp1, Ift140, Telo2, Uqcc4, Stub1, Axin1, Dusp1, Kifc5b, Gm50017, Pknox1, ENSMUSG00000093323,
Zfp952, Zfp414, Dhx16, Ppp1r11, Cenpq, Mmut, Slc25a27, Cyp39a1, Slc29a1, Abcc10, Dnph1, Tfeb, ENSMUSG00000103753, Rab5a, Sh3gl1, Sema6b, Uhrf1, Ptprs, Safb2, Safb, Gtf2f1, ENSMUSG00000109739, Khsrp, Gpr108, Gm17133,
Ddx11, ENSMUSG00000073374, Myl12a, Gm49909, Smchd1, Ypel5, Lbh, Strn, Cebpzos, Cdc42ep3, Thumpd2, Eml4, Dync2li1, Gm49969, Ppm1b, 1110020A21Rik, Prkce, Socs5, Ttc7, 4833418N02Rik, Calm2, Mettl4, 2700099C18Rik, Zfp438, Ccny,
Esco1, Abhd3, 4930563E18Rik, Gprasp3, Riok3, Osbpl1a, Ss18, Rnf138, Mapre2, Slc39a6, Elp2, Sap130, Apc, Gm10548, Fam53c, Reep2, Egr1, Matr3, ENSMUSG00000118358, Pcdh1, Spry4, ENSMUSG00000118257, Dcp2, Cep120, Marchf3,
Csnk1a1, Napg, Txnl1, Sec11c, Me2, Cxxc1, Mbd1, Ark2n, ENSMUSG00000056682, F830208F22Rik, Naa12, Txnl4a, Slc66a2, Atp9b, Timm21, Fbxo15, Gm45871, Ccs, Ccdc87, Slc29a2, Yif1a, Rab1b, Klc2, ENSMUSG00000117710, Sart1,
ENSMUSG00000117959, Mrpl49, Fau, Sac3d1, Snx15, Arl2, Sf1, ENSMUSG00000079467, Prdx5, Trmt112, Esrra, Dnajc4, Naa40, Spindoc, ENSMUSG00000099923, Mta2, Ddb1, Tkfc, 2210404E10Rik, Prpf19, Ccdc86, Osbp, Dtx4, Fam111a, ENSMUSG00000086213,
Tle4, Cemip2, Klf9, Smc5, Ptar1, Plpp6, Spata6l, Cdc37l1, Uhrf2, Cstf2t, Pank1, Pcgf5, Gm47735, Tnks2, Cpeb3, Marchf5, Exoc6, Noc3l, Lcor, Pgam1, Ankrd2, Pi4k2a, Hps1, Gm16244, Entpd7,
Gm6951, Slf2, Mrpl43, Twnk, Armh3, 4930505N22Rik, Hps6, Nolc1, Nfkb2, Fbxl15, Arl3, Sfxn2, Cnnm2, Nt5c2, Taf5, Mxi1, Smndc1, ENSMUSG00000117768, Pdcd4, Dclre1a, Nhlrc2, Pdzd8, Prlhr, Dennd10, Sfxn4,
Zfp950, Cdnf, Msantd7, Hspa14, Prpf18, Optn, Gm13293, Stam, Stamos, Gm37437, 4930426L09Rik, Pip4k2a, Otud1, Pdss1, ENSMUSG00000069136, Acbd5, Psd4, Arrdc1, Pnpla7, Mrpl41, Anapc2, Ssna1, Paxx, Traf2, Dnlz,
Sec16a, 0610009E02Rik, Snora17, Surf6, Slc2a6, Ddx31, Gtf3c4, Ttf1, Trub2, Pkn3, Tbc1d13, Lrrc8a, ENSMUSG00000100747, Ntmt1, Tor1b, BC005624, Usp20, Fnbp1, Pomt1, ENSMUSG00000086216, Golga2, Swi5, Fpgs, Mapkap1, Psmd5,
Cntrl, Gsn, Lhx6, ENSMUSG00000085201, Nr6a1, Arl6ip6, Tank, Ifih1, Ssb, Mettl5, ENSMUSG00000085735, Gad1, Gorasp2, Gm26558, Sp3os, Ola1, Atf2, Hnrnpa3, Gm24574, Nfe2l2, E030042O20Rik, Agps, Ift70a1, Itgav, Prg3,
Kbtbd4, Ndufs3, Ddb2, Cry2, Slc35c1, Iftap, Rag1, Cat, Lmo2, A930018P22Rik, Cstf3, Eif2ak4, Gm14137, Chp1, Exd1, Gm28042, ENSMUSG00000087458, Jmjd7, Vps39, Stard9, Hypk, Serinc4, Spg11, Cep152, Trpm7,
Sppl2a, Ap4e1, Ciao1, Tmem127, Tmem87b, Zc3h6, Stk35, Nop56, Ddrgk1, Hspa12b, Tmem230, Tmx4, Kif16bos, Snx5, Mgme1, Gzf1, H13, Tm9sf4, Asxl1, 2500004C02Rik, Cdk5rap1, Trpc4ap, Ergic3, 6430550D23Rik, Dsn1,
Tti1, Rprd1b, Dhx35, Srsf6, Tomm34, Zswim1, Zfp335, Zfp335os, Slc12a5, Cd40, Ncoa3, Gm11464, Prex1, Kcnb1, 1110018N20Rik, B4galt5, Rnf114, Spata2, Snai1, Mocs3, Dpm1, Rtf2, LOC118568483, Rbm38, Psma7,
Ss18l1, Osbpl2, Cables2, Slco4a1, Arfgap1, Rtel1, Dnajc5, Il7, Tpd52, Lrrcc1, Rbis, Pde7a, Atp11b, Anxa5, 1810062G17Rik, Mir7009, Afg2a, Nudt6, Noct, 4930577N17Rik, Nhlrc3, Proser1, Supt20, Smad9, Mbnl1,
B430305J03Rik, Gmps, Tiparp, 4931440P22Rik, Mir8120, Ccnl1, Gm37305, Mfsd1, Ift80, Smc4, Kpna4, Fstl5, Trim2, Fbxw7, Rps3a1, Gm37933, Dclk2, Fcrl1, Gpatch4, Naxe, 1700113A16Rik, Glmp, Gm37584, Khdc4, Gm43714,
Ash1l, Dap3, Rusc1, Pmvk, Tpm3, Jtb, Crtc2, Dennd4b, Ints3, Chtop, Mrpl9, Oaz3, Snx27, ENSMUSG00000085956, Psmd4, Tnfaip8l2, Mcl1, Tars2, Otud7b, Gm42743, Gm20628, H2bc18, Txnip, Pex11b, Gm42957,
Tspan2, Tspan2os, Gm43331, A630076J17Rik, Wdr47, Eeig2, Slc72a1, Agl, Bcar3, Gm43011, Larp7, Zgrf1, Elovl6, Pla2g12a, Sec24b, Ppa2, Gm43254, Ube2d3, Adh5, Metap1, Pdlim5, Sh3glb1, Odf2l, Bcl10, Prkacb,
Acadm, Lrriq3, Fpgt, Zranb2, Ankrd13c, Srsf11, Rab2a, Pdp1, 1700123M08Rik, Tmem64, Nbn, Nkain3, Pnisr, Ufl1, Lyrm2, Slc35a1, Smim8, Mob3b, B4galt1, Nol6, Kif24, Nudt2, Fam219a, Dnai1, Rpp25l,
Galt, Atosb, Zcchc7, Exosc3, ENSMUSG00000093185, Trmo, Tbc1d2, Alg2, Sec61b, Tex10, Fktn, n-R5s185, Rad23b, Gm22150, Gm26138, Txn1, Inip, Slc31a1, Fkbp15, Cdk5rap2, Zdhhc21, Snapc3, Dennd4c, Klhl9, Gm26566,
Caap1, Hook1, 9530080O11Rik, 0610025J13Rik, Usp1, Atg4c, Pgm1, Jak1, Yipf1, Ndc1, Magoh, Tut4, Orc1, Prpf38a, Kti12, Osbpl9, Efcab14, Mob3c, Gpbp1l1, Akr1a1, Kif2c, Ybx1, Gm37817, Rlf, Trit1,
Macf1, Ndufs5, Sf3a3, Yrdc, 1110065P20Rik, Cdca8, Airim, Snip1, Zc3h12a, Lsm10, Tmem35b, Zcchc17, Snrnp40, Ptpru, Epb41, ENSMUSG00000084869, Rcc1, Snora73b, Dnajc8, Eya3, Stx12, Gm13033, Sh3bgrl3, Cep85, Pafah2,
Maco1, Rsrp1, Pnrc2, Fuca1, Pithd1, Asap3, Usp48, Hp1bp3, ENSMUSG00000078519, Tmco4, Mrto4, Emc1, Crocc, Necap2, Dnajc16, Casp9, Exosc10, Pik3cd, Spsb1, Camta1, Gm9768, Espn, Icmt, Kcnab2, Nphp4,
Pex10, Rer1, Morn1, Ski, Cdk11b, Gm16023, Atad3a, Atad3aos, Dvl1, Cdk6, Akap9, Cd36, A630072M18Rik, Orc5, 6030443J06Rik, 5031425E22Rik, Kmt2e, Prkag2, 1700096K18Rik, Actr3b, Paxip1, Dnajb6, ENSMUSG00000053121, Ost4, Cad,
Eif2b4, Snx17, Ppm1g, Slc4a1ap, Supt7l, Rbks, Babam2, Prr14l, Maea, Uvssa, Slbp, ENSMUSG00000106834, Tmem129, Nsd2, Poln, Haus3, Mxd4, Nop14, Grk4, Htt, Grpel1, 2210406O10Rik, Tbc1d14, Stx18, Lap3,
Ncapg, 1600023N17Rik, Ugdh, Atp10d, Fryl, Snora26, Dancr, Gm43416, Fip1l1, ENSMUSG00000107061, G3bp2, Sdad1, Gm43173, ENSMUSG00000089809, 5430416N02Rik, ENSMUSG00000098711, ENSMUSG00000098793, Gm42690, Abraxas1, Gm43514, Gpat3, ENSMUSG00000087611, Zfp644, Gm28039, Gm22557,
Btbd8, Dipk1a, Ccdc18, Tmed5, Dr1, Golga3, ENSMUSG00000086247, Fbrsl1, Gm42596, Gm42595, Tpst2, Selplg, Coro1c, Alkbh2, ENSMUSG00000086054, Hnf1aos2, Sppl3, Triap1, Gatc, Bicdl1, Taok3, Pebp1, Slc8b1, Tpcn1, Sh2b3,
Hvcn1, Rnf34, Tmem120b, Bcl7a, ENSMUSG00000087336, Diablo, Kmt5a, Atp6v0a2, Ubc, Gm10382, Aacs, Slc15a4, Gm43474, Ran, Nupr2, Asl, Tmem248, Gtf2ird2, Gtf2i, Mettl27, 9030607J07Rik, Gm43372, Mlxipl, Tbl2, Baz1b,
Gm43091, Por, Ywhag, Ssc4d, Orai2, Ift22, Pop7, 9130604C24Rik, Mospd3, ENSMUSG00000105408, Agfg2, Nyap1, Zcwpw1, Zscan21, Ap4m1, Mcm7, Gpr146, Zfand2a, Mafk, Mad1l1, Chst12, Brat1, Actb, Rnf216, Spdye4b,
Rbak, Pdap1, Bud31, Zfp655, Cdk8, Rpl21, Lnx2, Polr1d, ENSMUSG00000087647, Hsph1, Pon2, Smim30, 1110019D14Rik, Ing3, Cped1, Wasl, Pot1a, Zfp800, Irf5, Tnpo3, Ahcyl2, Zc3hc1, Lncpint, Stmp1, Zc3hav1,
Adck2, Mrps33, Zfp398, Krabd3, Gm16630, Lrrc61, Gimap5, Ccdc126, Fam221a, Cycs, 5430402O13Rik, Hnrnpa2b1, Cbx3, Hibadh, Kbtbd2, ENSMUSG00000108080, Nt5c3, Vmn1r4, Lancl2, Vopp1, Tigd2, Serbp1, Chmp3, ENSMUSG00000107406, Kdm3a,
Tgoln1, Pole4, Aup1, Htra2, Mrpl53, ENSMUSG00000087578, Mob1a, Vax2os, ENSMUSG00000098591, Spr, Rab11fip5, Smyd5, Cct7, Pradc1, Alms1, Tprkb, Nat8f1, Timcc, Snrpg, Pcyox1, C87436, Isy1, Copg1, Sec61a1, Gm44430,
Mcm2, Txnrd3, Hdac11, ENSMUSG00000097693, 1810044D09Rik, Slc6a6, Mitf, ENSMUSG00000088699, Setmar, Edem1, Thumpd3, Gm43868, Brpf1, Gm43935, Tada3, Arpc4, Rpusd3, Irak2, Tatdn2, Vgll4, Raf1, ENSMUSG00000107994, Zfand4, Gm44103, Bms1
